Organism: Dictyostelium discoideum
Source: Gene Ontology annotations
Aspect: biological process
Evidence codes: IMP mutant phenotype

Genes annotated directly (3):
- atg1 (ULK family protein kinase): involved in, IMP PMID:39056773
- DDB_G0288147 (PKC domain-containing protein, PE/DAG binding): acts upstream of or within, IMP PMID:35362518
- rab14 (Rab GTPase): acts upstream of or within, IMP PMID:8898366

Further genes annotated to more specific terms (32):
- DDB_G0272550 (hypothetical protein)
- DDB_G0281809 (RapGAP/RanGAP domain-containing protein)
- DDB_G0282055 (C2 domain-containing protein)
- DDB_G0284825 (RapGAP/RanGAP domain-containing protein)
- DDB_G0288977 (IQGAP-related protein)
- DDB_G0293920 (hypothetical protein)
- DDB_G0294557 (hypothetical protein)
- erkB (ERK subfamily protein kinase)
- forG (actin binding protein)
- gacG (RhoGAP domain-containing protein)
- gefB (Ras guanine nucleotide exchange factor)
- gefX (LISK family protein kinase)
- gpaD (G-protein subunit alpha 4)
- gpbA (G protein b)
- grlL (G-protein-coupled receptor family 3 protein 11)
- hbx5-1 (homeodomain containing protein)
- hbx5-2 (homeodomain containing protein)
- mybG (myb domain-containing protein)
- ndkC-1 (NDP kinase)
- ndkC-2 (NDP kinase)
- ngap (C2 domain-containing protein)
- pdkA (PDK1 family protein kinase)
- pikA (phosphatidylinositol-4,5-diphosphate 3-kinase)
- pikB (phosphatidylinositol-4,5-diphosphate 3-kinase)
- pkaC (PKA family protein kinase)
- pkbA (AKT family protein kinase)
- pkgB (SGK family protein kinase)
- rab7A (Rab GTPase)
- rapA (Ras GTPase)
- rasD (Ras GTPase)
- rasG (Ras GTPase)
- rasS (Ras GTPase)

GO term: regulation of pinocytosis
Any process that modulates the frequency, rate or extent of pinocytosis. Pinocytosis is the process in which cells take in liquid material from their external environment; literally 'cell drinking'. Liquid is enclosed in vesicles, formed by invagination of the plasma membrane. These vesicles then move into the cell and pass their contents to endosomes.
Identifier: GO:0048548
Parent terms: is a regulation of endocytosis
Regulates: regulates pinocytosis
Child terms with annotated genes: positive regulation of pinocytosis (11); negative regulation of pinocytosis (5); regulation of macropinocytosis (28)
